Gene list: MP_ABNORMAL_FEAR_ANXIETY_RELATED_BEHAVIOR
Species: Mus musculus
Database: MSigDB 2026.2.Mm, Mammalian Phenotype Ontology
Description: altered response in tests for fear or anxiety related behaviors
Exact source: MP:0002065

Members (952):
Adgrl3, Rnf10, Pdlim4, L1cam, Anxa13, Stxbp5l, Zfp512, Prep, Cry1, Uvrag, Trank1, Tube1, Abca9, Actmap, Trpa1, Tspan13, Dsc3, Lemd3, Ptms, Hpdl, Tmem225, Son, Gpr158, Snx15, Fgf10,
Nt5dc1, Ablim3, Krtcap2, Psd3, Mboat2, Septin2, Rasgef1b, Irx1, Abca2, Cttn, Ncoa2, Zbtb5, Kcnh5, Atp1a3, Sart1, Cacna1c, Pcif1, Tlr3, Gpr19, Crhr2, Gria1, Zdhhc7, Tgds, Mchr1, Akap5,
Arhgap11a, Htr2a, Npepps, Ppara, Mapk8ip2, Lsamp, Cyb5d2, Ssu72, Il6, Dcdc2a, Pde4b, Nrxn2, Fgd5, Grin2a, Swsap1, Cxxc4, Trim47, Vcan, Galr3, Slc6a2, Rundc3a, Cops7a, Scamp5, Cldn12, Als2,
Itgb6, Sipa1l1, Skap2, Kmo, Rgp1, Rnf148, Sbspon, Rab6b, Ftsj1, Dlx3, Atp1a2, Drd2, Msantd2, Begain, Slc6a6, Disc1, Ttbk1, Sfmbt2, Bmp6, Vti1a, Tppp, Slc12a5, Sstr2, Gm2a, Dcaf11,
Qrfp, Babam1, Hnrnph2, Fnip1, Grik3, Jkamp, Cadps2, Oprd1, Kalrn, Fgf13, Trhr2, Cpeb3, Olfm2, Kif1b, Myh1, Fhod3, B4galt5, Setd3, Kcnc2, Tsc1, Vrk3, Epm2aip1, Atp13a3, Dlgap4, Trim33,
Npas4, Map2, Cdkl1, Slc2a13, Postn, Camk4, Smg9, Spock3, Csgalnact1, Gal3st1, Slc18a2, Mmaa, Glo1, Lima1, Ltbp3, Nhlrc1, Csnk2a2, Gpr75, Fcho1, Gpr88, Nps, Pqbp1, Cnp, Dynll2, Spag11a,
Trappc2l, Arih1, Cyfip2, Smim20, Fos, Gabbr1, Kptn, Ncbp2, Paxx, Ptch1, Nxn, Sgsm3, Ajap1, Ntrk1, Cbarp, Zbtb43, Fam32a, Dusp1, Slc24a3, Sox2, Adcy8, Ptma, Slc25a12, Gpr83, Tmem107,
Itpr3, Slc2a1, Ndst3, Slc4a10, Git1, Dapl1, Nos2, Map6, Tor1a, Cdh11, Htr4, Mov10, Bnipl, Armc2, Il9r, Maf, Mapt, Nsf, Shank3, Dao, Tacr1, Htr1a, Ikzf4, Nenf, Fmr1,
Zfp142, Chd8, Taar8b, Discn, Kdm3a, Lepr, Myo3a, Lrit3, Abi3bp, Tiprl, Fbxo5, Gpatch4, Timm13, Nptn, Ndufv3, Abhd17b, Zfp462, Dennd5b, Nkapd1, Syngap1, Crhbp, Il1rl2, Tdo2, Rnf13, Zmym2,
Cul3, Pten, Elmod1, Trpc4, Scube3, Sacm1l, Evi5l, Strc, Keg1, Sgce, Thoc2, Slitrk2, Tcf25, Ptprg, Ids, Gatad2b, Pdyn, Prdm8, Nsun5, Lnpep, Drd3, Lypd1, App, Cers1, Lrrc15,
Gnb2, Dnajb3, Npc1, Nrxn3, Rnf20, Aspscr1, Samd11, Gpr101, Wwox, Slc17a7, Crem, Mas1, Efr3b, Pcsk1n, Dennd1a, Gad2, Atg2b, Ehmt1, Osbpl8, Mex3b, Vamp2, Mid1, Rln3, Strn3, Syncrip,
Maged1, Fyco1, Ano2, Mras, Ngfr, Lamtor4, Gpr52, Grin1, Prkag2, Syn3, Dcaf8, Kcnn4, Dgkh, Aspa, Nhlrc3, Art1, Metap1, Gabrd, Tnf, Cpe, Comt, Gpr160, Hcn1, Gtf2i, Chst14,
Synpo, Nlrp6, Crebrf, Trpc5, Wrn, Adamts2, Arap3, Zng1, Shank2, Penk, mt-Nd6, Myo6, Hprt1, Npy2r, Anapc7, Wfs1, Npy, Gabra1, Rimoc1, Efna5, Myt1l, Ncald, B3galt2, Grk3, Cnot7,
Nav1, Fxr2, Il33, Apoe, Folh1, Brap, Dusp16, Nr1d2, Fzd1, Vcp, Npr2, Rims3, Camk2a, Lpgat1, Hnrnpd, Cacna2d1, Pdcd6ip, Tom1l2, Casq1, Ryr3, Atp5f1b, Lrrc17, Zfp212, Cacnb4, Tuba1a,
Pdxdc1, Mrps5, Ppargc1a, Zfp42, Clcn1, Npas3, Prpf6, Atp1a1, Antkmt, Fbxo28, Ap4e1, Asf1a, Pdxp, Tmem35a, Nav2, Arb2a, Sulf2, Fuca1, Esr1, Defb1, Bphl, Grm2, Cyfip1, Zdhhc9, Il17a,
Mir592, Slc10a4, Rxfp3, Fndc3a, Camkv, Atp1b3, Ctsa, Leprotl1, Zfp521, Rai1, Adcy2, Stx16, Dalrd3, Ncf1, Gnrh1, Letmd1, Setd1a, Tbr1, Ctns, Cep89, Sox4, Hhatl, Lhpp, Ucn, Acvr2a,
Lpar5, Cttnbp2, Gpr26, S100a10, Zc2hc1a, Sdha, Duox2, Crlf2, Nin, Svbp, Kcne1, Strn4, Cpne1, Scyl1, Drd1, Trappc9, Nab2, Lzts1, Arhgef10, Irgm2, Bmpr1b, Usp46, Ubqln4, Ank3, Epc2,
Tomt, D130043K22Rik, Slc6a4, Nos1, Rtl3, Trim46, Atp2b1, Tbc1d30, Urb1, Kcnf1, Atat1, Caskin1, Insig1, Rassf10, Nlgn3, Acox1, Lmo1, Fhip1b, Csk, Dync1li1, Chrna7, Tmem151b, Lgi4, Trhr, Csf1r,
Naglu, Nup54, Crmp1, Kbtbd7, Nr1d1, Mc2r, Ptp4a3, Acat1, Cacna1e, Nol4, Col17a1, Neurod2, Maoa, Tent4a, Grin3b, Pcdh18, Stx1a, Gnpat, Dgkq, Sez6l, Nrap, Tmem43, Fshr, Cttnbp2nl, Grik2,
Glrb, Cnih1, Dpp9, Ric8a, Tardbp, Zfyve19, Akr1c19, Neil2, Kif13a, St3gal4, Esr2, Gnb1, Id3, Arsg, Dnajc30, Zpld1, Ncoa7, S100a1, Adora1, Tmem216, Obp2b, Nacc1, Fgf12, Nucb1, Anks1,
Hsd17b3, Sp4, Rsad2, Mettl23, Grhl2, Zbtb20, Adcyap1r1, Src, Gt(ROSA)26Sor, Dipk2b, Camkmt, Aopep, C3, Cckbr, Tm2d3, Arc, Mmp16, Jakmip2, Nwd2, Glyat, Cyp19a1, Fyn, Washc4, Ywhaz, Rab11fip3,
Tpgs2, Arvcf, Serac1, Ccr8, Faah, Tmem163, Hsd17b4, Hgsnat, Col6a5, Elfn1, Atxn7l2, Araf, Rnf180, H1f0, Thop1, Lrrn1, Csmd1, Trex1, Exph5, Phf8, Epha3, Eef1d, Prss12, Il2ra, Pudp,
Septin14, Nisch, Ccdc198, Spn, Pcsk1, Ifng, Xylt1, Macrod2, Prss8, Crhr1, Nrsn1, Chrna4, Sppl3, Tac1, Cdkl5, Rgs2, Sf3b3, Dixdc1, Rtl5, Vim, Nars2, Shisa7, Tbx1, Lpar6, Tnip1,
Gria4, Plin4, Sv2c, Arhgef9, Scn1a, Plau, Igf2bp1, Gtf2ird1, Myg1, Brinp1, Tcf20, Alk, Hoxc13, Scn2a, Stx6, Amdhd2, Retreg2, Scn8a, 1700010I14Rik, Gnb4, Fancm, Msx1, Sox14, Dsg1c, Chd6,
Dclk3, Cdk5r1, Ins2, Thra, Slc9a5, Arid4b, Susd4, Marchf6, Pank4, Skic3, Prr15l, Slc25a44, Mto1, Bpifa2, Cer1, Col26a1, Cdip1, Vrk1, Hjv, Cbr3, Tacr3, Slc22a3, Rufy4, Cnr1, Tnc,
D5Ertd579e, Nub1, Atp6v1b2, Srr, Tmem74, Avpr1a, Ophn1, Garem2, Srp14, Adarb2, Adprm, Jak3, Baiap3, Syce1, Tenm1, Shank1, Akr1c14, Crtc1, Smc3, Spred3, Bdnf, Trak2, Rsph9, Nr4a2, Spred1,
Adamts7, Fam3d, Crebbp, Nedd4, Fev, Cmya5, Snap91, Il1r1, Snx6, Akap11, Fcgr3, Kcnj6, Chrnb2, Slitrk5, Lcn2, Tmem184b, Lrrtm1, Arv1, Mmp9, Zfp60, Srp72, Nos3, Dnajc12, Snap25, Atp7b,
Rasd2, Cep85l, Timp4, Zfhx2, Zfp804a, Cers5, Chst10, Apba2, Nufip1, Gabbr2, Agtr2, Bex3, Tafa3, Mgrn1, Mettl3, Cdyl2, mt-Atp8, Pank2, Wdr64, Rhobtb2, Lrp5, Ddc, Gnao1, Agbl4, Fbn2,
Fgfbp3, Eif4a2, Prkn, Car1, Xpo4, Slc25a18, Ube3a, Vps37a, Csmd3, Trpc4ap, Cplx2, Card11, Rab10, Lrp6, Ntan1, Idua, Grm7, Strbp, Tcf4, Otogl, Cep95, Psap, Fa2h, Dlg4, Miga2,
Atf7, Lrrc7, Fgf23, Krtap9-3, Snhg14, Pus1, Slc6a3, Clcn6, Tmem240, Tmem60, B3gnt2, Ap3s2, Trmt44, Acadsb, Nexmif, Rap2b, Ccdc28a, Bbs4, Sugp1, Adcyap1, Atp2b3, Mecp2, Kdm5c, Arx, Myo7a,
Pdss2, Fut4, Tafa1, Epb41l1, Vps13c, Grin2b, Plaur, Fubp1, Htr2c, Lrrc4b, Grp, Kcnd3, Mmp24, Gjb6, Gabrg2, Slc26a10, Grm3, Fndc9, Cdk8, Lmtk3, Ntrk2, Drg2, Htr1b, Tph2, Grn,
Cpne5, Irag1, Fosb, Emc10, Bdp1, Ofcc1, Septin5, Napb, Sbf1, Try10, Nod2, Adora2a, Robo1, Otc, Dock4, Aldoa, Pianp, Phf20l1, Oxt, Prg4, Wasf1, Gabrb3, Tmem201, Mettl5, C1ql3,
Tmsb4x, Hydin, Aff4, Shisa4, Fam171a2, Ces1c, Clptm1, Bltp1, Timm44, Tnrc6b, Lrfn2, Plppr5, Chmp2b, Pogz, Agtrap, Ttc12, Pitx3, Camk2b, Kbtbd11, Prkcg, Arhgef16, Gabrg1, Rnf187, Pxdn, Zfp710,
Prkcz, Dlgap3, Ccdc141, Jakmip1, Tmod2, Enpp1, Hdc, Zbtb32, Tmem237, Dtnbp1, Serpini1, Tenm4, Adnp, Slc2a3, Vac14, Mplkip, Htt, Negr1, Rab11fip4, Capza2, Kif4, Rab39b, Lgals1, Scg5, Ulk2,
Chst8, Wscd2, Elfn2, Panx1, Gabra2, Bcas1, Foxg1, Tent5a, Dapk3, Kcnj11, Ubr1, Tnnc1, Tafa2, Adgb, Trpv1, C4b, Ilkap, Arid1b, Cacna1b, Adra1b, Kif3b, Pkia, Dcaf10, Sox18, Hdac4,
Dlk2, Rag1, Zfp281, Flcn, Fam168a, Hs3st3b1, Pdzd8, Anxa11, Kcnt1, Kcnj3, Stxbp1, Shisal1, Zbtb12, Vldlr, Ensa, Lrfn5, Trpm2, Trip13, Gpr156, St3gal5, Asic2, Plat, Bscl2, Chl1, Zswim6,
Trp73, Prkra, Dhdds, Txndc11, Rpe, Rnf103, Cnot3, Iqsec2, Pcdh20, Psmc6, Iqsec3, Ecpas, Mpst, Fkbp5, Ptpra, Rer1, Ddr1, Gbx1, Dagla, Prkab1, Hoga1, Kcnip3, Milr1, Auts2, Dhrs7b,
Or5ar1, Fam135a, Hrh3, Ap5m1, Upf3b, Rsbn1l, Grm8, Supt16, M6pr, Bace1, Zbtb16, Fscn1, Rbfox3, Csf2rb, Zc3h7a, Zhx3, Nr2f1, Nlgn2, Cystm1, Mdk, Hirip3, Bmp4, Slitrk1, Pald1, Fabp7,
Faf1, Dnajb2
